retinal ganglion cell axon guidance
Drosophila melanogaster, Gene Ontology annotations

The process in which the migration of an axon growth cone of a retinal ganglion cell (RGC) is directed to its target in the brain in response to a combination of attractive and repulsive cues.

Identifier: GO:0031290
Synonyms: retinal ganglion cell axon pathfinding
Parent terms: is a axon guidance
Aspect: biological process
Evidence codes: IMP mutant phenotype

Genes annotated directly (12):
- CadN (Cadherin-N): involved in, IMP PMID:16864799
- CdGAPr (Cd GTPase activating protein-related): involved in, IMP PMID:10842085; IMP PMID:17360775
- Dad (Daughters against dpp): involved in, IMP PMID:16176948
- dsh (dishevelled): involved in, IMP PMID:16369482
- fz2 (frizzled 2): involved in, IMP PMID:16369482
- gcm (glial cells missing): involved in, IMP PMID:16176948
- gogo (golden goal): involved in, IMP PMID:18341990
- Lar (Leukocyte-antigen-related-like): involved in, IMP PMID:16864799
- Liprin-alpha (Liprin-alpha): involved in, IMP PMID:16864799
- Med (Medea): involved in, IMP PMID:16176948
- otk (off-track): involved in, IMP PMID:15456725
- Wnt4 (Wnt oncogene analog 4): involved in, IMP PMID:16369482
